Organism: Homo sapiens
Source: Enrichr library Rummagene kinases
Set type: gene sets mined from supplementary tables of open-access papers
Resource: https://rummagene.com/

Genes (27):
CDC7, ADCY3, WEE1, CDK16, IFNG, NPSR1, PRKCA, TTR, TTK, PLK1, FLT1, RIOK2, AURKB, MAP2K2, GAK, ADORA2A, CDK19, DDR1, APP, CIT, ABCC1, TBK1, HSPB1, HSPA8, GLS,
PRKCH, TP53

Gene set: PMC8763401-elife-68832-supp1.xlsx-S4-Function - More Gene - Better IR INSR
Study: PMC8763401
